microRNA set: Reproduction
Species: Homo sapiens
Database: miEAA, miRPathDB Reactome mature

microRNAs (33):
hsa-miR-100-5p, hsa-miR-1276, hsa-miR-1293, hsa-miR-1306-3p, hsa-miR-133a-5p, hsa-miR-138-5p, hsa-miR-146a-3p, hsa-miR-1911-5p, hsa-miR-193b-3p, hsa-miR-296-3p, hsa-miR-31-5p, hsa-miR-34a-5p, hsa-miR-363-5p, hsa-miR-3940-5p, hsa-miR-4483, hsa-miR-4507, hsa-miR-4766-5p, hsa-miR-5004-3p, hsa-miR-5693, hsa-miR-572, hsa-miR-615-3p, hsa-miR-629-5p, hsa-miR-652-3p, hsa-miR-6745, hsa-miR-6748-5p,
hsa-miR-6756-5p, hsa-miR-6766-5p, hsa-miR-6802-5p, hsa-miR-6822-3p, hsa-miR-6839-3p, hsa-miR-760, hsa-miR-8057, hsa-miR-99b-3p
